Organism: Canis lupus familiaris
Source: Gene Ontology annotations
Aspect: biological process
Evidence codes: IEA electronic annotation

Genes annotated directly (2):
- GATA3 (GATA binding protein 3): involved in, IEA
- LHX1 (LIM homeobox 1): involved in, IEA

Further genes annotated to more specific terms (2):
- BMP4 (bone morphogenetic protein 4)
- OSR1 (odd-skipped related transcription factor 1)

GO term: nephric duct morphogenesis
The process in which the anatomical structures of the nephric duct are generated and organized. A nephric duct is a tube that drains a primitive kidney.
Identifier: GO:0072178
Parent terms: is a epithelial tube morphogenesis; part of nephric duct development
Child terms with annotated genes: nephric duct elongation (1); nephric duct formation (2); mesonephric duct morphogenesis (1)
